KitReceptor
Mus musculus, Institute of Bioinformatics, Enrichment Map gene sets

Note: members projected from human orthologs

Genes (68):
- Jak3 (Janus kinase 3)
- Grb7 (growth factor receptor bound protein 7)
- Src (src proto-oncogene, non-receptor tyrosine kinase)
- Jun (Jun proto-oncogene, AP-1 transcription factor subunit)
- Prkca (protein kinase C, alpha)
- Prkcb (protein kinase C, beta)
- Socs6 (suppressor of cytokine signaling 6)
- Fyn (Fyn proto-oncogene, Src family tyrosine kinase)
- Raf1 (Raf1 proto-oncogene, serine/threonine kinase)
- Csf2rb2 (colony stimulating factor 2 receptor, beta 2, low-affinity (granulocyte-macrophage))
- Plcg1 (phospholipase C, gamma 1)
- Stat5a (signal transducer and activator of transcription 5A)
- Atf2 (activating transcription factor 2)
- Hras (Hras proto-oncogene, GTPase)
- Cbl (Cbl proto-oncogene)
- Yes1 (YES proto-oncogene 1, Src family tyrosine kinase)
- Ptpru (protein tyrosine phosphatase receptor type U)
- Mitf (melanogenesis associated transcription factor)
- Eif4ebp1 (eukaryotic translation initiation factor 4E binding protein 1)
- Kit (Kit proto-oncogene receptor tyrosine kinase)
- Abl1 (Abl proto-oncogene 1, non-receptor tyrosine kinase)
- Sos1 (SOS Ras/Rac guanine nucleotide exchange factor 1)
- Ep300 (E1A binding protein p300)
- Kitl (kit ligand)
- Inpp5d (inositol polyphosphate-5-phosphatase D)
- Pik3r1 (phosphoinositide-3-kinase regulatory subunit 1)
- Lyn (Lyn proto-oncogene, Src family tyrosine kinase)
- Gys1 (glycogen synthase 1, muscle)
- Mapk1 (mitogen-activated protein kinase 1)
- Tec (tec protein tyrosine kinase)
- Was (Wiskott-Aldrich syndrome)
- Fes (Fes proto-oncogene, tyrosine kinase)
- Stat5b (signal transducer and activator of transcription 5B)
- Spred1 (sprouty protein with EVH-1 domain 1, related sequence)
- Spred2 (sprouty-related EVH1 domain containing 2)
- Socs5 (suppressor of cytokine signaling 5)
- Socs1 (suppressor of cytokine signaling 1)
- Shc1 (src homology 2 domain-containing transforming protein C1)
- Socs4 (suppressor of cytokine signaling 4)
- Mapk14 (mitogen-activated protein kinase 14)
- Dok1 (docking protein 1)
- Wipf1 (WAS/WASL interacting protein family, member 1)
- Jak2 (Janus kinase 2)
- Mapk8 (mitogen-activated protein kinase 8)
- Rps6ka1 (ribosomal protein S6 kinase A1)
- Il7r (interleukin 7 receptor)
- Grb2 (growth factor receptor bound protein 2)
- Pik3ca (phosphatidylinositol-4,5-bisphosphate 3-kinase catalytic subunit alpha)
- Ptpn11 (protein tyrosine phosphatase, non-receptor type 11)
- Rasa1 (RAS p21 protein activator 1)
- Rela (Rela proto-oncogene, NFKB subunit)
- Pik3r2 (phosphoinositide-3-kinase regulatory subunit 2)
- Fgr (FGR proto-oncogene, Src family tyrosine kinase)
- Sh3kbp1 (SH3-domain kinase binding protein 1)
- Matk (megakaryocyte-associated tyrosine kinase)
- Gsk3b (glycogen synthase kinase 3 beta)
- Tnfrsf10b (tumor necrosis factor receptor superfamily, member 10b)
- Grap (GRB2-related adaptor protein)
- Crkl (Crk like proto-oncogene, adaptor protein)
- Mad2l1 (MAD2 mitotic arrest deficient-like 1)
- Cltc (clathrin heavy chain)
- Mtor (mechanistic target of rapamycin kinase)
- Epor (erythropoietin receptor)
- Akt1 (Akt serine/threonine kinase 1)
- Hck (Hck proto-oncogene, Src family tyrosine kinase)
- Cblb (Cbl proto-oncogene b)
- Crk (Crk proto-oncogene, adaptor protein)
- Stat1 (signal transducer and activator of transcription 1)
